Organism: Drosophila melanogaster
Source: FlyEnrichr library GO Biological Process 2018
Set type: genes annotated to a Gene Ontology biological process

Genes (22):
- Mal-B1 (Maltase B1)
- Mal-A1 (Maltase A1)
- CG7579 (uncharacterized protein)
- CG31776 (uncharacterized protein)
- CG7304 (uncharacterized protein)
- Mal-A7 (Maltase A7)
- Mal-A5 (Maltase A5)
- Mal-A2 (Maltase A2)
- CG10000 (uncharacterized protein)
- CG5731 (uncharacterized protein)
- Pgant35A (Polypeptide N-acetylgalactosaminyltransferase 35A)
- CG30036 (uncharacterized protein)
- CG30037 (uncharacterized protein)
- Mal-B2 (Maltase B2)
- GalT1 (beta1,3-galactosyltransferase 1)
- CG8668 (uncharacterized protein)
- Mal-A3 (Maltase A3)
- CG8673 (uncharacterized protein)
- Mal-A8 (Maltase A8)
- CG7997 (uncharacterized protein)
- Mal-A4 (Maltase A4)
- Mal-A6 (Maltase A6)

Gene set: oligosaccharide metabolic process (GO:0009311)
